# Hemolytic uremic syndrome with DGKE deficiency ORPHA:357008

Organism: Homo sapiens
Source: Enrichr library Orphanet Augmented 2021
Set type: genes associated with a disease
Resource: http://www.orphadata.org/

Genes (101):
- ZNF430 (zinc finger protein 430)
- NPFFR1 (neuropeptide FF receptor 1)
- ANKRD36 (ankyrin repeat domain 36)
- ZNF546 (zinc finger protein 546)
- BRWD1 (bromodomain and WD repeat domain containing 1)
- ZNF527 (zinc finger protein 527)
- PGBD4 (piggyBac transposable element derived 4)
- ZMYM6 (zinc finger MYM-type containing 6)
- ZNF37BP (zinc finger protein 37B, pseudogene)
- RPAP2 (RNA polymerase II associated protein 2)
- ZC3H8 (zinc finger CCCH-type containing 8)
- SMG1P7 (SMG1 pseudogene 7)
- PCF11 (PCF11 cleavage and polyadenylation factor subunit)
- HELZ (helicase with zinc finger)
- THUMPD1 (THUMP domain 1 NAT10 acetyltransferase adaptor)
- TYW5 (tRNA-yW synthesizing protein 5)
- HYCC2 (hyccin PI4KA lipid kinase complex subunit 2)
- XRN1 (5'-3' exoribonuclease 1)
- WHAMMP2 (WHAMM pseudogene 2)
- WHAMMP3 (WHAMM pseudogene 3)
- DGKE (diacylglycerol kinase epsilon)
- LINS1 (lines homolog 1)
- CEP295 (centrosomal protein 295)
- MTO1 (mitochondrial tRNA translation optimization 1)
- TBC1D32 (TBC1 domain family member 32)
- NPAT (nuclear protein, coactivator of histone transcription)
- FAM153B (family with sequence similarity 153 member B)
- MYCBP2 (MYC binding protein 2)
- INO80D (INO80 complex subunit D)
- PTPN4 (protein tyrosine phosphatase non-receptor type 4)
- BDP1 (BDP1 general transcription factor IIIB subunit)
- FAM241A (family with sequence similarity 241 member A)
- PARP15 (poly(ADP-ribose) polymerase family member 15)
- GABPB2 (GA binding protein transcription factor subunit beta 2)
- CCDC7 (coiled-coil domain containing 7)
- RSBN1 (round spermatid basic protein 1)
- OLA1P3 (OLA1 pseudogene 3)
- AKAP5 (A-kinase anchoring protein 5)
- TIGD1 (tigger transposable element derived 1)
- KPNA5 (karyopherin subunit alpha 5)
- ANKRD36BP2 (ankyrin repeat domain 36B pseudogene 2)
- PPM1K (protein phosphatase, Mg2+/Mn2+ dependent 1K)
- REL (REL proto-oncogene, NF-kB subunit)
- PUS7L (pseudouridine synthase 7 like)
- ZNF493 (zinc finger protein 493)
- EYS (EGF-like photoreceptor maintenance factor)
- RSBN1L (round spermatid basic protein 1 like)
- DDHD1 (DDHD domain containing 1)
- PHC3 (polyhomeotic homolog 3)
- ZNF37A (zinc finger protein 37A)
- ZNF169 (zinc finger protein 169)
- AGO3 (argonaute RISC catalytic component 3)
- SEPTIN7P2 (septin 7 pseudogene 2)
- RAPGEF6 (Rap guanine nucleotide exchange factor 6)
- POU5F2 (POU domain class 5, transcription factor 2)
- SLFN12L (schlafen family member 12 like)
- CATSPER2 (cation channel sperm associated 2)
- ALG10B (ALG10 alpha-1,2-glucosyltransferase B)
- RICTOR (RPTOR independent companion of MTOR complex 2)
- SCAI (suppressor of cancer cell invasion)
- CCDC66 (coiled-coil domain containing 66)
- KIR3DX1 (killer cell immunoglobulin like receptor, three Ig domains X1 (pseudogene))
- ZNF383 (zinc finger protein 383)
- MPHOSPH9 (M-phase phosphoprotein 9)
- ZNF529 (zinc finger protein 529)
- SAG (S-antigen visual arrestin)
- SHPRH (SNF2 histone linker PHD RING helicase)
- PHIP (PHIP subunit of CUL4-Ring ligase complex)
- SUZ12P1 (SUZ12 pseudogene 1)
- ZNF451 (zinc finger protein 451)
- NAA16 (N-alpha-acetyltransferase 16, NatA auxiliary subunit)
- ZNF891 (zinc finger protein 891)
- CNOT6L (CCR4-NOT transcription complex subunit 6 like)
- MCF2L2 (MCF.2 cell line derived transforming sequence-like 2)
- ANKRD36B (ankyrin repeat domain 36B)
- LRRC37B (leucine rich repeat containing 37B)
- SMCHD1 (structural maintenance of chromosomes flexible hinge domain containing 1)
- ZNF382 (zinc finger protein 382)
- HAUS3 (HAUS augmin like complex subunit 3)
- AP4S1 (adaptor related protein complex 4 subunit sigma 1)
- ZBTB25 (zinc finger and BTB domain containing 25)
- YAF2 (YY1 associated factor 2)
- ZBTB11 (zinc finger and BTB domain containing 11)
- RBM26 (RNA binding motif protein 26)
- TRIM52 (tripartite motif containing 52)
- HTN1 (histatin 1)
- ARL17B (ARF like GTPase 17B)
- PAPOLG (poly(A) polymerase gamma)
- RPS6KA5 (ribosomal protein S6 kinase A5)
- TRAPPC2 (trafficking protein particle complex subunit 2)
- DENND4A (DENN domain containing 4A)
- POLR1HASP (POLR1H antisense, pseudogene)
- FAM153CP (family with sequence similarity 153 member C, pseudogene)
- ATAD2B (ATPase family AAA domain containing 2B)
- HELB (DNA helicase B)
- CYSLTR1 (cysteinyl leukotriene receptor 1)
- TMED8 (transmembrane p24 trafficking protein family member 8)
- ZNF519 (zinc finger protein 519)
- ABHD18 (abhydrolase domain containing 18)
- ZNF26 (zinc finger protein 26)
- CENPC (centromere protein C)
